abnormally localised retinal ganglion cell layer
Xenopus laevis, Xenbase phenotype annotations

An abnormally localised retinal ganglion cell layer.

Identifier: XPO:0127141
Synonyms: abnormal position of retinal ganglion cell layer

Genes whose perturbation gives this phenotype (2):
- sipa1l3.L (signal induced proliferation associated 1 like 3 L homeolog): morpholino injection PMID:27993984
- sipa1l3.S (signal induced proliferation associated 1 like 3 S homeolog): morpholino injection PMID:27993984
